Organism: Homo sapiens
Source: Enrichr library lncHUB lncRNA Co-Expression
Set type: genes whose expression correlates most with the named gene across public RNA-seq samples
Resource: https://amp.pharm.mssm.edu/lnchub/

Genes (100):
ACTA2, ACTG2, ASB2, ASB5, BAG2, CACNA1C, CACNA1H, CAND2, CASQ2, CFL2, CNN1, CSRP1, DACT3, DAPK3, DES, DMPK, DMWD, DNAJB5, EPM2A, FBXL22, FHL3, FILIP1, FLNA, FLNC, HSPB6,
HSPB7, ILK, INAFM1, INPP5A, IRAG1, IRF2BP1, ITGA7, ITGB1BP2, JPH2, KANK2, KCNMA1, KCNMB1, LDB3, LIMS2, LMOD1, MAMSTR, MOB2, MRGPRF, MSRB3, MTFR1L, MYH11, MYL6B, MYL9, MYLK, MYOCD,
MYOM1, NDE1, NEXN, NR1H2, PCSK7, PDLIM3, PDLIM7, PDZRN3, PGM5, PIP5K1C, PKD1, PKIG, PLN, PLPP7, PNKP, POPDC1, POPDC2, PPP1R12B, PPP1R12C, PPP1R14A, PRKACA, PTGES3L, PTOV1, RAB9B, RANBP3,
RASL12, RBPMS2, RILPL1, RTL8C, SCAF1, SGCA, SH3BGR, SIX5, SLC2A4, SLMAP, SMTN, SPEG, SVIL, SYNM, SYNPO2, TACR2, TAF10, TAGLN, TBC1D17, TGFB1I1, TPM1, TPM2, ZNF358, ZNF446, ZSWIM9

Gene list: DM1-AS
